Organism: Schizosaccharomyces pombe
Source: PomBase single-locus phenotype annotations

Genes whose perturbation gives this phenotype (1):
- rga3 (Rho-type GTPase-activating protein Rga3): rga3delta (deletion, microscopy) PMID:30279276

Phenotype: decreased frequency of conjugation with non-sister cells
A cell population phenotype in which a smaller than normal proportion of cells in a homothallic population undergoes conjugation with non-sister cells.
Identifier: FYPO:0007699
Synonyms: decreased conjugation frequency with non-sister cells; decreased frequency of mating with non-sister cells; decreased mating frequency with non-sister cells
Parent terms: is a decreased conjugation frequency
